Organism: Arabidopsis thaliana
Source: Plant Cistrome DAP-seq (O'Malley et al. 2016)
Assay: DAP-seq on PCR-amplified, unmethylated leaf genomic DNA
Peaks: 991
Target rule: peak summit from 1,000 bp upstream to 200 bp downstream of the gene start

Genes with a peak near their start (392):
AACT1, ABAP1, ABCB17, ABCG35, ACHT2, AGAL1, AGL83, AHBP-1B, AKR4C8, ALDH7B4, AMY1, ANAC087, APC1, APO1, APP1, APX3, ARI5, AT1G03760, AT1G04960, AT1G04970, AT1G05340, AT1G06923, AT1G08125, AT1G12050, AT1G12960,
AT1G14460, AT1G14470, AT1G16560, AT1G19200, AT1G19310, AT1G19320, AT1G19330, AT1G19340, AT1G21000, AT1G22660, AT1G23040, AT1G23201, AT1G23340, AT1G28510, AT1G28695, AT1G30750, AT1G30925, AT1G31550, AT1G33010, AT1G33020, AT1G34060, AT1G36925, AT1G49680, AT1G51030, AT1G51860,
AT1G52550, AT1G52820, AT1G53660, AT1G54110, AT1G54290, AT1G54300, AT1G56690, AT1G60370, AT1G60505, AT1G61470, AT1G64800, AT1G65130, AT1G65140, AT1G65720, AT1G66130, AT1G67130, AT1G67855, AT1G68240, AT1G68620, AT1G71150, AT1G71240, AT1G77910, AT1G80150, AT1G80230, AT1G80720,
AT2G01010, AT2G01023, AT2G02410, AT2G03850, AT2G04050, AT2G08986, AT2G12475, AT2G15910, AT2G18590, AT2G19410, AT2G24550, AT2G25780, AT2G28671, AT2G32050, AT2G33890, AT2G35612, AT2G37150, AT2G37160, AT2G38410, AT2G38420, AT2G41380, AT2G41480, AT2G42520, AT2G43137, AT2G43138,
AT2G43139, AT2G43960, AT3G01190, AT3G01202, AT3G03290, AT3G04180, AT3G04181, AT3G04330, AT3G05350, AT3G05390, AT3G05400, AT3G06780, AT3G09505, AT3G09850, AT3G09860, AT3G10250, AT3G10580, AT3G11600, AT3G13010, AT3G14067, AT3G15357, AT3G15909, AT3G15910, AT3G16510, AT3G17900,
AT3G19615, AT3G20200, AT3G21170, AT3G25795, AT3G26612, AT3G27416, AT3G27420, AT3G42148, AT3G43250, AT3G43750, AT3G45252, AT3G46210, AT3G46220, AT3G46360, AT3G46420, AT3G48209, AT3G49055, AT3G49270, AT3G50665, AT3G50690, AT3G50751, AT3G51390, AT3G53940, AT3G56140, AT3G56250,
AT3G56260, AT3G56270, AT3G58020, AT3G58210, AT3G58877, AT3G59120, AT3G59300, AT3G60670, AT3G61930, AT3G63290, AT4G00090, AT4G00700, AT4G01935, AT4G02190, AT4G03290, AT4G05380, AT4G05540, AT4G06490, AT4G09100, AT4G09300, AT4G09440, AT4G09750, AT4G09970, AT4G10400, AT4G10600,
AT4G11560, AT4G11570, AT4G11910, AT4G12580, AT4G12731, AT4G12735, AT4G13110, AT4G16146, AT4G16220, AT4G16745, AT4G17580, AT4G18425, AT4G18650, AT4G25390, AT4G30310, AT4G31960, AT4G32440, AT4G33150, AT4G35670, AT4G36530, AT4G36648, AT4G37409, AT4G39670, AT5G01780, AT5G02960,
AT5G02970, AT5G03870, AT5G05330, AT5G06750, AT5G06755, AT5G07600, AT5G07610, AT5G08391, AT5G10340, AT5G11470, AT5G11620, AT5G12270, AT5G14850, AT5G14860, AT5G14990, AT5G15190, AT5G15570, AT5G16360, AT5G16920, AT5G17350, AT5G18180, AT5G19860, AT5G22340, AT5G22788, AT5G24355,
AT5G24600, AT5G24879, AT5G24880, AT5G35610, AT5G36160, AT5G37000, AT5G37220, AT5G38810, AT5G39940, AT5G40460, AT5G42050, AT5G43450, AT5G45200, AT5G46105, AT5G46640, AT5G49280, AT5G49600, AT5G49690, AT5G50130, AT5G52270, AT5G54130, AT5G54820, AT5G55140, AT5G59470, AT5G60070,
AT5G62620, AT5G65990, AT5G67340, AT5G67385, AT5G67488, AT5G67540, ATBETAFRUCT4, BAT5, BCA6, BCAT-2, BCS1, BES1, BGLU11, BGLU46, BHLH100, BHLH101, BRH1, BT4, Cand7, CBF4, CCH, CID13, CNX7, CRK36, CYP711A1,
CYP72A7, DELTA-OAT, DES-1-LIKE, EDA12, ELF5A-3, EMB2279, EXO70C2, FKBP53, FRA3, FTSH8, GAD5, GAMMA-VPE, GAUT14, GGP3, GH9B15, GLP5, GLR2.5, GLYI7, GOX1, GRP14, GSO1, GSTU7, GUN1, HAI1, HDG8,
HGO, HO4, HSFB4, ILL5, INO, IQD20, IRE1-1, IVD, KCS12, KLCR1, LTO1, MGT3, MIOX2, MIR162a, MIR824, MLP-300B, MYB122, MYB16, NAC048, NAC052, NAC084, NAC089, NAC095, NAC3, NAC6,
NF-YB12, NHL25, NIP1;2, NIT4, NOGC1, NOXY2, NQR, NRT1.8, NRT2:1, NSP3, NUDT10, OBP4, OFP17, OFP4, PAB6, PAP1, PDE345, PERK14, PHT1;3, PIRL3, PRK, PSAH-1, PUP1, PWD, QWRF3,
RBP1, RCAR1, RD19, RD21A, RGL1, RING1B, RLM1, RLP30, RLP50, RLP9, ROP1, ROPGEF10, RPN12b, RSW10, SAP10, SAP7, SCL1, SCRL27, SEC1B, SEN1, SERAT2;1, SHH1, SHN1, SK42, SKIP1,
SmD3, SMT3, SOT12, SUS3, TBL8, TIFY10B, TTL4, U3D, UGT76C1, UGT88A1, VEP1, VIP4, WAK5, WRKY75, XTH19, YLS2, YSL2

Regulon: NAC047 binding targets
Family: NAC
Product: NAC domain containing protein 47
GEO sample: GSM1925551
